# NONMMUG020819

Organism: Mus musculus
Source: miEAA, NPInter mature

microRNAs (4):
mmu-miR-296-5p mmu-miR-330-5p mmu-miR-331-3p mmu-miR-744-5p
